GO term: regulation of regulatory T cell differentiation
Species: Mus musculus
Database: Gene Ontology annotations
Description: Any process that modulates the frequency, rate or extent of differentiation of regulatory T cells.
Identifier: GO:0045589
Synonyms: regulation of regulatory T lymphocyte differentiation; regulation of regulatory T-cell differentiation; regulation of regulatory T-lymphocyte differentiation; regulation of suppressor T cell differentiation; regulation of suppressor T lymphocyte differentiation; regulation of suppressor T-cell differentiation
Parent terms: is a regulation of T cell differentiation
Regulates: regulates regulatory T cell differentiation
Child terms with annotated genes: regulation of CD4-positive, CD25-positive, alpha-beta regulatory T cell differentiation (7); negative regulation of regulatory T cell differentiation (7); positive regulation of regulatory T cell differentiation (22)
Aspect: biological process
Evidence codes: IBA biological aspect of ancestor; IGI genetic interaction; IMP mutant phenotype; ISO sequence orthology

Genes annotated directly (10):
- Tgfb1 (transforming growth factor, beta 1): acts upstream of or within, IGI with Cd28 PMID:21245484
- Dicer1 (dicer 1, ribonuclease type III): acts upstream of or within, IMP PMID:18725527
- Cd28 (CD28 antigen): acts upstream of or within, IGI with Lck PMID:21245484; IGI with Tgfb1 PMID:21245484
- Fancd2 (Fanconi anemia, complementation group D2): acts upstream of or within, IMP PMID:24501220
- Ctla2a (cytotoxic T lymphocyte-associated protein 2 alpha): acts upstream of or within, IMP PMID:21245393
- Kat2a (K(lysine) acetyltransferase 2A): involved in, IMP PMID:28424240
- Drosha (drosha, ribonuclease type III): acts upstream of or within, IMP PMID:18725527
- Fanca (Fanconi anemia, complementation group A): acts upstream of or within, IMP PMID:24501220 | involved in, IBA
- Sh2b3 (SH2B adaptor protein 3): involved in, ISO
- Lck (lck proto-oncogene, Src family tyrosine kinase): acts upstream of or within, IGI with Cd28 PMID:21245484

Further genes annotated to more specific terms (29):
- Lag3 (lymphocyte-activation gene 3)
- Ctla4 (cytotoxic T-lymphocyte-associated protein 4)
- 4930438A08Rik (RIKEN cDNA 4930438A08 gene)
- Il4i1 (interleukin 4 induced 1)
- Ambra1 (autophagy/beclin 1 regulator 1)
- Cd44 (CD44 antigen)
- Bcl6 (B cell leukemia/lymphoma 6)
- Dusp10 (dual specificity phosphatase 10)
- Cd46 (CD46 antigen, complement regulatory protein)
- Carmil2 (capping protein regulator and myosin 1 linker 2)
- Foxp3 (forkhead box P3)
- Irf1 (interferon regulatory factor 1)
- Kat5 (K(lysine) acetyltransferase 5)
- Kcnk18 (potassium channel, subfamily K, member 18)
- Vsir (V-set immunoregulatory receptor)
- Tnfsf4 (tumor necrosis factor (ligand) superfamily, member 4)
- Klhl25 (kelch-like 25)
- Btn2a2 (butyrophilin, subfamily 2, member A2)
- Gimap5 (GTPase, IMAP family member 5)
- Mdk (midkine)
- Socs1 (suppressor of cytokine signaling 1)
- Lgals9 (lectin, galactose binding, soluble 9)
- Hspb1 (heat shock protein family B (small) member 1)
- Foxo3 (forkhead box O3)
- Il2 (interleukin 2)
- Lao1 (L-amino acid oxidase 1)
- Sox12 (SRY (sex determining region Y)-box 12)
- Gimap3 (GTPase, IMAP family member 3)
- Il2rg (interleukin 2 receptor, gamma chain)
